Organism: Drosophila melanogaster
Source: FlyBase gene groups

Members (15):
COX4, COX5A, COX5B, COX6B, COX7A, COX7AL2, COX7B, COX7C, COX8, cype, levy, mt:CoI, mt:CoII, mt:CoIII, ND-MLRQ

Gene group: Mitochondrial complex iv (MCIV-U)
Identifier: FBgg0001847
Parent terms: subgroup of Mitochondrial oxphos complex variants (OXPHOS-V)
